# intermediate filament cytoskeleton organization

Organism: Danio rerio
Source: Gene Ontology annotations
Aspect: biological process
Evidence codes: IBA biological aspect of ancestor; IEA electronic annotation; ISS sequence or structural similarity

A process that is carried out at the cellular level which results in the assembly, arrangement of constituent parts, or disassembly of cytoskeletal structures comprising intermediate filaments and their associated proteins.

Genes annotated directly (4):
- krt18a.1 (keratin 18a, tandem duplicate 1): involved in, IBA
- sack1ha (scaffolding CK1 anchoring protein Ha): involved in, IBA
- krt18a.2 (keratin 18a, tandem duplicate 2): involved in, IBA
- sack1hb (scaffolding CK1 anchoring protein Hb): involved in, ISS; IBA

Genes annotated directly: involved in, IEA; IBA (4):
evpla, dspb, dspa, plecb

Genes annotated directly: involved in, IEA (8):
- ppl (periplakin)
- evplb (envoplakin b)
- macf1b (microtubule actin crosslinking factor 1b)
- macf1a (microtubule actin crosslinking factor 1a)
- eppk1 (epiplakin 1)
- pleca (plectin a)
- dst (dystonin)
- synm (synemin, intermediate filament protein)

Further genes annotated to more specific terms (19):
- krt8 (keratin 8)
- si:dkey-222n6.2 (si:dkey-222n6.2)
- bfsp2 (beaded filament structural protein 2, phakinin)
- neff2 (neuronal intermediate filament family member 2)
- vimr1 (vimentin-related 1)
- si:dkey-222f2.1 (si:dkey-222f2.1)
- agfg1b (ArfGAP with FG repeats 1b)
- zgc:136930 (zgc:136930)
- gfap (glial fibrillary acidic protein)
- nefmb (neurofilament medium chain b)
- krt4 (keratin 4)
- inaa (internexin neuronal intermediate filament protein, alpha a)
- desma (desmin a)
- agfg1a (ArfGAP with FG repeats 1a)
- nefla (neurofilament light chain a)
- krt5 (keratin 5)
- nefma (neurofilament medium chain a)
- inab (internexin neuronal intermediate filament protein, alpha b)
- pkp2 (plakophilin 2)

Identifier: GO:0045104
Synonyms: intermediate filament cytoskeleton organisation
Parent terms: is a cytoskeleton organization; is a intermediate filament-based process
Child terms with annotated genes: intermediate filament organization (21); postsynaptic intermediate filament cytoskeleton organization (4)
